Compound: NT160
Species: Homo sapiens
Database: Probes & Drugs

Targets (6):
- HDAC4 (histone deacetylase 4): biochemical pActivity 10.1; cellular pActivity 9.07
- HDAC6 (histone deacetylase 6): cellular pActivity 5.64
- HDAC1 (histone deacetylase 1): cellular pActivity 5.54
- HDAC5 (histone deacetylase 5): biochemical pActivity 8.92
- HDAC9 (histone deacetylase 9): biochemical pActivity 9.05
- HDAC7 (histone deacetylase 7): biochemical pActivity 9.0
